Gene set: GOBP_REGULATION_OF_INTERLEUKIN_4_MEDIATED_SIGNALING_PATHWAY
Species: Homo sapiens
Database: MSigDB 2026.2.Hs, GO biological process
Description: regulation of interleukin-4-mediated signaling pathway
Exact source: GO:1902214

Members (6):
- PARP14 (poly(ADP-ribose) polymerase family member 14)
- PTPN2 (protein tyrosine phosphatase non-receptor type 2)
- CD300LF (CD300 molecule like family member f)
- CD40 (CD40 molecule)
- PTPRC (protein tyrosine phosphatase receptor type C)
- CD83 (CD83 molecule)
